GO term: bis(5'-nucleosyl)-tetraphosphatase activity
Species: Gallus gallus
Database: Gene Ontology annotations
Description: Catalysis of the hydrolysis of P(1),P(4)-bis(5'-nucleosyl)tetraphosphate into two nucleotides.
Identifier: GO:0008796
Parent terms: is a pyrophosphatase activity
Child terms with annotated genes: bis(5'-nucleosyl)-tetraphosphatase (asymmetrical) activity (3)
Aspect: molecular function
Evidence codes: IEA electronic annotation

Genes annotated directly (1):
- NUDT2 (nudix hydrolase 2): enables, IEA

Further genes annotated to more specific terms (2):
ENPP3, A0A8V1AAU9
